Disease: Pharyngeal Carcinoma
Species: Homo sapiens
Database: DisGeNET, all sources
UMLS: C0747548
Class: Neoplastic Process

Score below 0.1, mostly text-mined (30):
ADH1C, CD44, PIK3CA, ADH1A, ADH1B, ADH4, ADH5, FAS, ATM, CALCA, CTAG1B, CYP2E1, DNMT1, ERBB3, EZH2, GSK3B, MGMT, TNF, XRCC2, FADD, PDLIM7, HDAC9, HPSE, ATG16L1, ATG2B,
ATG10, CTAG1A, MALAT1, MIR146A, MIR1269B
